# Hearing Loss, Sensorineural

Organism: Homo sapiens
Source: Comparative Toxicogenomics Database

Marker or mechanism genes (11):
- FADD (Fas associated via death domain): PMID 17656375
- LRP2 (LDL receptor related protein 2): PMID 17632512
- ACTB (actin beta): PMID 16685646
- GJB3 (gap junction protein beta 3): PMID 11309368
- FGF3 (fibroblast growth factor 3): PMID 17656375
- GJB2 (gap junction protein beta 2): PMID 15091236
- COL11A2 (collagen type XI alpha 2 chain): PMID 16637051
- SLC26A4 (solute carrier family 26 member 4): PMID 15279074, 16053392, 17322586
- COL2A1 (collagen type II alpha 1 chain): PMID 16189708
- COL9A1 (collagen type IX alpha 1 chain): PMID 16909383
- IRX5 (iroquois homeobox 5): PMID 22581230

Identifier: MESH:D006319
